superoxide anion generation (GO:0042554)
Mus musculus, miEAA, GO Annotations indirect mature

microRNAs (23):
- mmu-miR-1192
- mmu-miR-3089-5p
- mmu-miR-23b-3p
- mmu-miR-298-5p
- mmu-miR-713
- mmu-miR-129-5p
- mmu-miR-15a-5p
- mmu-miR-759
- mmu-miR-709
- mmu-miR-1199-5p
- mmu-miR-495-3p
- mmu-miR-3961
- mmu-miR-26a-5p
- mmu-miR-448-3p
- mmu-miR-668-3p
- mmu-miR-137-3p
- mmu-miR-136-5p
- mmu-miR-3082-5p
- mmu-miR-105
- mmu-miR-3065-5p
- mmu-miR-1195
- mmu-miR-1264-3p
- mmu-miR-21a-5p
